Organism: Homo sapiens
Source: Gene Ontology annotations
Aspect: biological process
Evidence codes: IBA biological aspect of ancestor; IDA direct assay; IEA electronic annotation; IEP expression pattern; IGI genetic interaction; IMP mutant phenotype; NAS non-traceable author statement

Genes annotated directly (32):
- ABRAXAS1 (abraxas 1, BRCA1 A complex subunit): involved in, IMP PMID:17525340; IMP PMID:19261748
- BABAM1 (BRISC and BRCA1 A complex member 1): involved in, IMP PMID:19261746; IMP PMID:19261748; IMP PMID:19261749; IEA
- BABAM2 (BRISC and BRCA1 A complex member 2): involved in, IMP PMID:19261748
- BRCA1: involved in, IMP PMID:17525340; IMP PMID:19261748
- BRCC3 (BRCA1/BRCA2-containing complex subunit 3): involved in, IMP PMID:17525341; IMP PMID:19261746; IMP PMID:19261748
- CCDC117 (coiled-coil domain containing 117): involved in, IMP PMID:30742009
- CEBPG (CCAAT enhancer binding protein gamma): involved in, IEP PMID:16255782
- DHX9 (DExH-box helicase 9): involved in, IMP PMID:24049074
- EGFR (epidermal growth factor receptor): involved in, IDA PMID:17115032
- ERCC6: involved in, IGI with ERCC6 PMID:22483866; IMP PMID:22483866
- ERCC8: involved in, IMP PMID:7664335
- EYA1 (EYA transcriptional coactivator and phosphatase 1): involved in, IMP PMID:19234442; IBA
- EYA2 (EYA transcriptional coactivator and phosphatase 2): involved in, IBA
- EYA3 (EYA transcriptional coactivator and phosphatase 3): involved in, IMP PMID:19234442; IBA
- EYA4 (EYA transcriptional coactivator and phosphatase 4): involved in, IBA
- FGF10 (fibroblast growth factor 10): involved in, IDA PMID:14975937
- H2AX (H2A.X variant histone): involved in, NAS PMID:19234442
- MARCHF6-DT (MARCHF6 divergent transcript): involved in, IDA PMID:35219381
- NPAS2 (neuronal PAS domain protein 2): involved in, IMP PMID:18819933
- PCNA (proliferating cell nuclear antigen): involved in, IMP PMID:24939902
- PRKCD (protein kinase C delta): involved in, IDA PMID:19059439
- RNF168 (ring finger protein 168): involved in, IDA PMID:19203578; IDA PMID:19203579; IMP PMID:23760478; IEA
- RNF8 (ring finger protein 8): involved in, IDA PMID:18001824; IDA PMID:18001825; IEA
- RPS3 (ribosomal protein S3): involved in, IDA (occurs in mitochondrion; happens during response to oxidative stress) PMID:23911537
- SIRT1 (sirtuin 1): involved in, IMP PMID:19934257
- SMCHD1 (structural maintenance of chromosomes flexible hinge domain containing 1): involved in, IMP PMID:24790221
- TIGAR (TP53 induced glycolysis regulatory phosphatase): involved in, IMP PMID:25928429
- TMEM161A (transmembrane protein 161A): involved in, IMP PMID:16551573
- TRIM28 (tripartite motif containing 28): involved in, IDA PMID:17178852
- UBE2N (ubiquitin conjugating enzyme E2 N): involved in, IMP PMID:16129784
- UIMC1 (ubiquitin interaction motif containing 1): involved in, IMP PMID:17525340; IMP PMID:17525341; IMP PMID:17525342; IMP PMID:19261748; 1 more
- WRAP53 (WD repeat containing antisense to TP53): involved in, IDA PMID:25512560

Genes annotated directly: involved in, IEA (11):
ACTL6A ACTR8 CBX8 INO80 INO80C INO80D NFRKB RUVBL1 RUVBL2 TFPT YY1

Complexes and other annotated entities (1):
- PCNA homotrimer: involved in, IMP PMID:24939902

Further genes annotated to more specific terms (96):
SHLD1, BRD7, BRD8, EPC2, WDR48, PRKDC, UBE2V2, MORF4L2, SHLD3, SLF1, MRGBP, BCL7C, DPF1, RNF126, PARP3, WHR1, YEATS4, RAD50, CREBBP, DDX11, SMARCD2, ARID1B, WAS, UCHL3, SHLD2,
KAT5, BCL7B, BCL7A, DYRK1A, RAD51AP1, ZCWPW1, NBN, FAM168A, SIRT6, SMARCA2, PELI1, TIMELESS, SMARCC1, SMARCD3, DPF2, HDGFL2, SLF2, RIF1, TRRAP, ATM, KMT5B, HELQ, MAD2L2, MRNIP, FOXM1,
OOEP, ACTL6B, PARP1, HDAC10, SPIDR, SPIRE1, MGMT, FUS, TOP2B, SMARCA4, HMGB1, ACTR2, EP400, SMARCB1, PHF10, SPIRE2, FH, FANCB, PBRM1, MRE11, SMARCC2, SETMAR, KDM4D, PRMT1, MBTD1,
AGER, PRKCG, DMAP1, VPS72, KMT5C, CYREN, ARID2, MORF4L1, SMARCE1, ACTB, DPF3, ING3, EPC1, MEAF6, SMARCD1, FMN2, SKP2, PNKP, PIAS4, KHDC3L, ARID1A

GO term: positive regulation of DNA repair
Any process that activates or increases the frequency, rate or extent of DNA repair.
Identifier: GO:0045739
Synonyms: up regulation of DNA repair; up-regulation of DNA repair; upregulation of DNA repair
Parent terms: is a regulation of DNA repair; is a positive regulation of response to stimulus; is a positive regulation of DNA metabolic process
Regulates: positively regulates DNA repair
Child terms with annotated genes: positive regulation of mismatch repair (3); positive regulation of single strand break repair (1); positive regulation of base-excision repair (2); positive regulation of double-strand break repair (100)
